microRNA set: GO0032364 oxygen homeostasis
Species: Rattus norvegicus
Database: miEAA, miRWalk GO mature

microRNAs (1):
rno-miR-145-5p
